# OCI-AML2

Organism: Homo sapiens
Source: Harmonizome dataset Klijn et al., Nat. Biotechnol., 2015 Cell Line Gene Expression Profiles
Set type: cell line
Association: gene-cell line associations by differential expression of gene across cell lines
Measurement: gene expression by RNA-seq

Human acute myeloid leukemia cell line; established from the peripheral blood of a 65-year-old man with acute myeloid leukemia. (BRENDA Tissue and Enzyme Source Ontology, BTO_0004619)

High expression (1640):
AGO4, ATG13, WHAMMP3, IL10RB, STAR, PIGB, PARL, CAMK1, RBM34, SEC63, SNORA24, RAB4A, ABCB10, LOC100506844, KIAA1143, KIF17, CNOT8, LAT2, SNHG29, SLC25A40, ABCB7, SPHAR, CDRT4, SREK1IP1, LETMD1,
TVP23C-CDRT4, HNRNPU, WDR12, TSNAX, CCZ1B, NUDT7, RPS23, FEZ1, ABRAXAS1, LRRC34, SENP6, MRPS18C, EEF1A1, TUBE1, MTRNR2L1, RPS10P7, SMYD3, PDZD7, SUPT3H, TVP23C, HSP90AB2P, RPL22L1, LOC202181, RPL7, MYLK4,
NMD3, TMCC1-DT, RPL23P8, SNHG8, ABRACL, CD302, CCNB1IP1, PDCD2, ADSS2, PYGL, TRAPPC11, ITGAL, EPRS1, SETDB2, WHAMMP1, TARBP1, STAG3L2, IRF2BP2, HCG11, MFSD1, DARS2, EIF3E, PCLAF, LINC00926, PABPC3,
DRC8, GNPAT, EIF2A, FAM228B, TATDN3, PPP3CB, PACC1, PAK2, LOC400590, TOMM20, HSD17B11, CAPN11, LOC643072, CDC40, PPP1R27, DENND10P1, CEP20, TRIM27, CCNG1, UBXN2B, PBX3, RPL26, PABPC1, RCOR3, RPL35A,
UCHL5, SYF2, MIR3916, TMEM69, HAUS4, AK2, PNRC1, TRIM13, COX20, EIF2D, MTO1, TNFSF13B, HLA-J, CDC50A, MTM1, ADPRM, MIS18BP1, ZDHHC2, NUP133, IMPDH2, ECHDC1, MICAL1, CNPY3, RUMY1, RPL10A,
STAG3L3, LOC648771, FAM216A, ZFAND1, ARHGAP9, RPS12, LYST, MCMDC2, RFLNB, RMDN1, LTA4H, SNHG6, FIG4, NUCB2, CEP57, MRPS27, KIF28P, CLNS1A, RPL15, PTDSS1, RSL24D1, ANP32B, TAOK3, ANGEL2, TRPM2,
MTRNR2L8, SCCPDH, B3GALNT2, FAM78A, MMS22L, C19orf38, SNORA13, RSRC1, PXK, AFG1L, HSH2D, PIWIL4, RPS6KA1, RPL23A, LY75-CD302, LIN9, AHCTF1, IL17RA, CNTRL, SATB1, RSL1D1, SDHAF4, GAS5, PLD6, N4BP2L2-IT2,
EIF4A2, MDM4, MLST8, DPH5, PARP8, TASOR, SNHG3, GLT8D1, RAB3GAP2, NSL1, PNISR, PTPN7, DAZAP2, TENT2, CAT, CEP120, AGPAT5, PAN3, FSAF1, TYW3, RPL23AP53, ADAT2, GMPS, ATXN3, NOA1,
TMEM170B, RILPL2, APEX1, QARS, EIF3M, NSMAF, PHF3, LINC01140, TRAF3IP3, FXR1, ACRBP, C1orf162, OXA1L, C8orf44-SGK3, ZNF692, DRAM2, EIF3D, TSNAX-DISC1, SPMIP4, CWC27, SNX14, NPIPA3, FLJ44635, LOC100130691, SNORD76,
SGK3, SIRPB2, SLC11A1, COG2, MYB, FRAT1, ZNF277, MR1, RSPO1, RASGRP4, SOCS2, EIF3L, KLHL12, TRIQK, LOC100130331, PCBP1, RPS15AP10, RNASEL, PM20D2, ARV1, UFC1, GCFC2, HERC2P2, LOC100506476, NT5M,
PSMG2, CARD8, FUT4, CNOT7, ZNF117, MLH1, GAS5-AS1, IRAK4, RABL2A, YEATS4, ABHD15, CLTCL1, REPS1, TAF1D, BAZ1A, ZNF280D, DCAF13P3, FCER1G, HACE1, LRRFIP1, NAP1L1, MAP2K5, ATXN7L1, NACA4P, C16orf86,
LARS1, PPP2R5A, POLR1D, PSTPIP2, OSTF1, EIF4B, RMND1, UQCRBP1, UQCRHL, RNF41, LOC100506730, METAP1, GTF2H3, LPAR6, GDI2, PREP, CCSAP, SHOX2, ZNF230, USP31, NCKAP1L, KIAA0930, LINC00539, POLR1HASP, LOC100049716,
ANO7, ANKRA2, WDSUB1, SNX3, CCNI, DELE1, PMS2P5, F8, NDUFB5, ZNF695, ARMH1, LGALS9, ARHGEF6, NIPSNAP3B, ESD, ZUP1, MND1, TAF5L, CD4, LEPROTL1, BNIP2, GRK2, TOR1AIP1, PPP1R15B, C6orf163,
UHRF2, MIR1279, RNF220, FAM86B3P, GIT2, PCBP2, LOC100506804, CCDC73, ERLIN1, RASSF2, CAMKK2, TCAIM, ANP32CP, OLA1, VAMP8, RPS13, CATSPERE, DNM1P35, PPIP5K2, SLC66A1, MID1IP1, RPL7L1, BTBD18, RPL36A, SACM1L,
LOC81691, MAP3K21, RBL2, EPB41L4A-AS1, PLPPR3, AKAP7, GMDS-DT, COQ8A, IPO7, SNHG5, NMI, COLGALT2, LSM8, SRP72, LOC389247, STAC3, SMAP1, HERC2P9, SYNCRIP, DYM, ZC3H11A, H3P6, RAD9B, LMNB1, ATG16L2,
LYRM7, HELQ, TBCE, SH3KBP1, ZNF169, SLC43A1, RPS8, N4BP2L2, LEKR1, BATF3, LRRC8D, MCCC1, MRE11, CDT1, TMA16, CNOT6L, ARL5A, IARS1, PHF21A, RPF2, MCM9, GMFG, AKR7A2, CDCA7L, CRYGS,
WDR41, LOC100508408, MTRNR2L2, AIMP1, ZNF670-ZNF695, LIAS, LRRCC1, HDAC2, MBTD1, QTGAL, PRIM1, CD37, LOC643387, CHURC1, LYRM2, MRPL1, LOC100506548, KLHDC1, NAGA, LOC644936, CPSF3, TPT1, TOP1MT, RPL32, SYTL1,
OARD1, SRD5A3, RPL13A, SPATA7, SESN1, NIPAL2, ACAT1, TMEM183A, TRIM22, RNF125, SDCCAG8, SLC35A1, CATSPER2, TSEN15, ERP29, CARD8-AS1, MYO1F, RPL32P3, METAP2, ATP23, RUNX2, ALDH5A1, COP1, TAB1, N4BP2L1,
SIMC1, C14orf93, RPL5, UQCRB, ITPR1, PTPN6, INTS10, CASP8AP2, CFD, MARCHF7, MRPL33, GFI1, NOB1, CNST, SCAMP1, MANBA, NOP14, IQCB1, MYO1G, UFL1, PCMTD1, KCNRG, ST3GAL3, RPL18A, ZNF546,
MAN2B1, RBM43, NACA2, ACAP2, CEP19, ZNF700, ANKRD13D, RPL34, OGG1, STK10, TMEM65, VLDLR, SKIDA1, ALDH1L2, MRPL45, RPS29, NAIP, AHRR, RPL12, LOC286367, DEF6, PTPRE, PTEN, RGS19, RPS24,
FBXL20, ARHGDIB, PIKFYVE, MDS2, APOBR, TMEM121B, ZNF333, ZNF33B, RPL13AP5, RGL4, DARS1, ZNF124, ZNF22, TMEM68, TOP2B, NXT2, MRPS18B, MSH5, DENND3, RPS15A, CFAP119, KCTD18, APPL1, COMMD8, ANAPC4,
RPL14, DNAAF4-CCPG1, EIF3IP1, TIPRL, DISC1, DOCK10, CCPG1, TAF8, RPS3A, LRRC37B, EMILIN2, LOC653160, ZFP69, SNORA33, NPIPA2, GSEC, RPS20, THAP9-AS1, WAS, ATF5, PPP3R1, STK26, RPS25, RPL11, RNASEH2B,
DUT, UCN, KLHL8, AZI2, TBC1D22B, ME2, MSS51, INTS6L, RPL30, TEC, FTCDNL1, BCL2, GAB3, FBXO4, RPS6, TBC1D15, CNOT10, RIOK1, NACA, ELP3, TIGD2, RPL29, ZNF83, CEP57L1, FPGT,
ZFAS1, DEPDC4, RAP1GDS1, RBMX2, LINC00921, HELB, SLC4A5, SNORD49A, SNHG32, ZNF548, CCER2, HADHA, B3GAT2, STX8, GPN3, GPCPD1, HDDC2, SNORD98, CLYBL, TESMIN, RBM6, TADA2A, UTP25, LRRC8C, MSH5-SAPCD1,
CEBPA, DDX59, PDCD7, RBMX, THBS4, VPS36, RPUSD4, LIPT1, HNRNPA3P1, ITIH4, SNRK, DENND10, CDK19, CYB5R4, ZNF561, SLC9B2, TSTD3P, ARID3C, FRG1, PSAT1, LPXN, ADPGK, LYPLA1, MIR4426, ITGA2B,
TAS2R20, MEF2D, RRM2, GPSM3, CCDC25, PSTPIP1, TMEM161B-DT, MIR4751, LOC100507501, NDST2, ZXDC, ASCC3, PIGP, CHSY1, PLAC8, GTF3C5, LOC401320, MTRES1, CARD9, TMEM183BP, LOC401127, OSGEPL1, MIR1254-1, TIMM9, PLCB2,
LTC4S, RFXANK, FOXD2-AS1, KIF21B, AMY2B, MTREX, PPP2R3C, RNPC3, SRGAP2, CRADD, CGREF1, BTF3L4, FBXL4, C11orf16, NIT2, UBE3D, NOD1, ABHD1, RPSA, TBCA, HNRNPA1P10, UTP6, ANP32A-IT1, HCST, ZNF85,
FES, GHRL, TNFAIP8, NKAPD1, TMCO6, SNW1, HLA-E, RUMY2, RNF138, FANCE, CCDC18, EIF3A, NPIPA5, PRR3, CTSW, CIRSR, RPL27A, DENND1B, INO80D, QRSL1, TRIM59, LRRC39, IL10RB-DT, MIR1244-1, CCT8,
TBXAS1, HEATR1, MAP3K7, EIF2S3, EIF3H, LOC100506713, ZNF197, SAMD13, PHF10, RNGTT, ZNF669, THAP2, NPIPA1, UPB1, USP2-AS1, ZBTB24, PTK2B, SNORD51, PHYKPL, CNIH4, EDEM3, NVL, TRAF3IP2-AS1, RPL7A, TMEM167A,
POLR1H, ANKAR, MTR, AARSD1, NPIPB3, ZNF516, TUBGCP3, PHF11, CPT1B, SNORA73B, RPL37A, PRIMPOL, IKZF4, ZNF514, TTC17, ANP32AP1, ECT2L, NEK3, ITGB2, ZNF451, RNF24, FBXO45, N4BP2, CTBS, RANBP9,
GGPS1, SNORD65, RNF130, PAG1, CAMLG, EFCAB13, PHF7, GUSBP11, EEF1E1, FYN, MIR3654, SMIM26, CDC14A, ARPC5, SLC60A2, CCZ1, USP45, MIR4742, VWCE, LINC00997, GLO1, ARID4B, RASSF4, SNORD102, RABGGTB,
MEIS1, RNF44, PPM1M, RNF166, TMEM81, RABGAP1L, RASA4CP, MAK16, BST1, ANXA2R, SNORD44, KIZ, PCM1, THAP1, COPS3, C6orf62, STYX, NPL, ADGRA2, LOC100131564, C12orf76, PSMA3-AS1, ARPC4-TTLL3, SNORA72, SEC31B,
RBIS, VPS37A, LBR, CCDC125, MCTP1, DKFZP586I1420, AGA, SRP54-AS1, PDK1, NCF2, EIF4EBP3, NPIPB5, DOCK11, SNORD19, MANEA, CHST11, CDC42SE2, ATM, ZNF184, SNTB1, HSP90AA4P, CISH, RESF1, RPL9, PIM1,
DMAC2L, RTCA, SNORD14B, EEF2, ZNF600, FPGT-TNNI3K, SNORD79, LENG9, CDC5L, ESYT2, ZBTB33, PMPCB, NTPCR, EMID1, ZNF286A, ACTR2, SH3BGRL, MTIF2, UBE2W, CTDNEP1, LOC100506276, NUP54, FBXO25, LOC730257, RAB24,
ZNF589, MED30, SARAF, IKBKB, RPAIN, GID4, GLUD1, CDC73, TMX3, CCDC62, RPL27, DNAH11, PCK2, CCDC66, MIR9-3HG, CELF6, DDX39B, RPL31, UQCRC2, MVB12B, STING1, IFT122, EEF1G, SLC2A9, EEF1B2,
LOC100506746, APAF1, TTC28-AS1, INTS6, RHOT1, ARPC3, KANSL1L, SPTLC2, SEMA4A, ATP6V1G2-DDX39B, POLR1E, PUM2, ATAD5, PREB, ATP11B, CRNDE, ZNF658, WNT10B, ZNF438, ARL8B, EXOSC8, LOC645405, UBXN8, DNAJC7, PI4KAP1,
GOLGA6L5P, ZNF561-AS1, SNORD73A, ASS1, BCKDHB, GRPEL1, LOC100507419, FRAT2, SELPLG, PRG4, BLOC1S4, STAB1, IFNAR2, LOC283788, RAF1, MIR630, ZNF321P, EAF2, EHHADH-AS1, APOL4, SNORD60, GRB2, RAB29, C1orf54, USP3-AS1,
RLIG1, METTL21A, TP53RK, SLC51A, ZSCAN26, LRRC37A4P, MIR7-1, ATP5MC2, CARF, SERPINF1, FH, MRPS14, ANKRD27, LRRC27, ZNF816, TRMT11, FAM151B, RPUSD3, CEP70, TBX19, TTLL1, POLH, AQP11, POU6F1, LOC100130219,
PUS1, RBBP5, SLC36A1, GHRLOS, SNRPE, AFF1, PTER, ATF4, TMBIM4, RWDD1, PAN3-AS1, CCDC22, B3GNT5, NBR2, WBP11P1, POLR2M, IFTAP, RPL3, MIA3, PRKCD, LDHAL6A, NOP14-AS1, ERI2, HVCN1, PRPF40A,
NDUFS2, CYRIB, YWHAEP1, LCP1, CENPH, CCAR1, CAPZA1, ZNF816-ZNF321P, SPG11, ALOX12, PPIEL, DDB2, WDR88, SNORD10, SEMA3G, AKNA, WDR36, LOC100147773, MIR1244-2, OSBPL8, SNORA26, RAC2, SNORD54, H3-3A, SHISAL2B,
ZFP14, ECPAS, SCART1, LOC283693, SERPINB8, ERV3-1, RPS27A, TMEM161B, ZNF292, DIMT1, IL12RB2, FAR1, HMGN4, TMEM42, GOPC, MCPH1, NUDT13, RINL, FASTKD1, TRMT13, ACAP1, THOC7, CCDC28A, BLTP3B, ZNF766,
COX18, SYNGR1, KLHL10, MOB3A, ETV6, ADSL, RRM2B, SLC15A2, SNURF, TEX22, DCLRE1C, CEP152, DDX50, TRERF1, LOC100129033, SPCS1, RNPEP, LINC00342, ZNF354B, SNORA67, SNRPN, LOC100507291, SNORD100, ZNF177, SNORD35A,
SLC75A1, CCDC59, HADH, ZNF207, LYL1, PIK3AP1, SUZ12, PRORSD1P, IRF5, CD72, ZNF566, ACBD6, ZNF485, ZNF431, FLVCR2, ZNF761, METTL17, MAT2B, SOWAHD, MTHFD1L, GHDC, MIR497HG, PGM2, TBC1D5, ZNF195,
IARS2, MRS2, LOC729088, PCP2, PPA1, RPS10, ZSCAN16-AS1, GRAMD4, HESX1, LHX4-AS1, INPP5B, INTS6-AS1, TNFRSF10A-DT, HPS4, PILRA, GMIP, VHL, C15orf61, CHKB-CPT1B, SUZ12P1, VRK1, ZNF25, MED9, PITX1, NUDT18,
CTSS, CLEC2D, TNFRSF1B, PYCARD, BLOC1S6, RPS14, FOXN3, RO60, ZNF383, FNTA, MAX, DCK, MFAP4, MIR4707, FBXO43, ZNF37BP, LMBRD1, SNORD87, ZNG1A, CCDC39, METTL9, UBA3, TOMM20L, RFX7, RPL4,
GMEB1, SLC39A3, SKP1P2, OPRL1, MPHOSPH9, ZNF674, TBC1D1, TBCC, PRPF18, ITGAX, ELOVL6, PYCR2, SATL1, DMXL2, ELF1, PCDH12, CLASP2, ZC3H8, CCND3, ZMYM4, PDE3B, JAGN1, COL9A2, CEP350, PGLS,
ZNF518A, EIF4G3, PDE7A, ZNF404, RHOG, ERMAP, SF3B6, LOC100507557, USP3, ERCC5, RASSF5, JUND, RPS11, MIR4263, BTF3, ASIC1, BCL7A, UBE2R2, PPP4R3B, TCEA1, SMIM3, RBPJ, DCAF4L1, CCNC, IKBKE-AS1,
PRDM12, SERBP1, EBLN2, RBM22, BLMH, PIGX, HSF2, EPCIP-AS1, WBP4, MFNG, TCEANC2, PRPF39, SNORA31, ARHGEF3, COG5, DDN, FLRT1, GIPR, ARID4A, SERGEF, MAPK14, POLR2H, DIAPH2, PHGDH, NIPA1,
NUP42, NIFK-AS1, CDK20, SMARCA2, EEF1E1-BLOC1S5, ZNF93, NUMB, MLH3, TRIM38, PLCG2, TFAP2E, C10orf143, GCSHP3, BTBD8, LOC100507487, SLC25A3, CYP4V2, IMPACT, COMMD3, POLI, ARSG, LOC644961, HECA, WDR26, ETFRF1,
ARL8A, ASH2L, TIAL1, CORO1A, DIS3L, PIK3CB, ARMC2, IMPA1, PPA2, MYC, NFATC3, SNORD15A, TFCP2, RGS16, MRPL45P2, DGKZ, CPSF6, CFAP97, MUSTN1, SDHAF3, DNAH1, RTCA-AS1, CCDC14, TTLL3, BDH1,
OGT, ASF1A, IL6R, C1RL, LOC100129104, MCMBP, PABPN1, ORMDL1, ZKSCAN4, SENP7, SUGT1P3, LOC100130157, VDAC3, OCLM, SNX2, PROCA1, NCOA4, SMIM8, ZNF22-AS1, LOC155060, CD101, GPBP1L1, ABCC6, NLRC3, DCUN1D1,
PTPN2, ADCY9, ABRAXAS2, NRG4, HEATR4, DRC3, SCLT1, ZSCAN5A, SMIM19, LOC285819, OSCAR, CRYZL1, ACSBG2, COA6, SNORA48, WDR89, WAC-AS1, NOL8, TTI2, BCL2L2-PABPN1, IFT74, LAPTM5, HLA-A, BAZ2B, SPIN4,
AASDH, DUSP7, CATSPER2P1, RFC4, ASMTL-AS1, H2BC15, IGBP1, CEPT1, RACK1, HOXA-AS3, SNORD47, MIR4712, RNF146, KDM2B, PDP2, PEX7, ELP2, LINC00662, LOC100506679, PPM1L, NKTR, RPL38, CYP2R1, LGALS8, MMAA,
GPX1, DGLUCY, LRRC75A, SFXN4, TRIM72, CHML, BZW2, MZT1, RAB27A, ARHGAP1, FBXL13, TFB2M, RHOU, UBE2E1, SNORD59B, TTC14, ERAP1, RMP64, ZNF397, C1QTNF3, MGST2, GPR160, NLRC4, ZNF627, PHC1,
MSRA, SAPCD1, BMP8B, XPO5, LINC00957, TMC8, RNF113A, ZNF138, SPIDR, SLC2A5, ALPK1, BACC1, ARHGAP30, SMAP2, RHOA, HDDC3, PRDX3, ZDHHC17, SRSF11, TATDN1, MBLAC2, RNASEK-C17orf49, HDAC3, PHC3, YARS1,
LOC374443, TMC2, DEAF1, SNHG4, ARHGAP19, GLRX2, NSA2, ZCWPW2, IQCH-AS1, ARR3, MYPOP, DESI1, POLG2, EIF3F, JDP2, CMPK1, LOC100132356, INTS9, THG1L, TMEM220, PGBD4, COPS2, SLC25A6, RPL19P12, C2orf68,
COLQ, CDK18, LOC100506538, TRMT1L, RPS3, SIGLEC10, TAF11, RELL2, ELOVL5, SCAF11, MT-TF, ZNF284, TSNARE1, RPGR, RNF122, FAM107B, SNHG1, DLEU2L, CEBPG, NT5DC1, TOR1A, MTHFD2, CSPP1, IL4I1, TLR9,
ZCCHC7, RPL23, PITPNC1, BROX, ZNF559-ZNF177, ZNF672, ARIH1, SRP14-DT, PMS1, METTL18, BPNT1, KLRA1P, SOS2, INSIG1, SMIM20, GTF3C6, FOXP1, MISO1, LOC93622, TMOD4, GUSBP15, HOXA5, CFP, LTB4R, FXN,
LINC00987, NUDT12, DCPS, PDSS1, RASSF1, PDE6G, EXOSC10, PRPS2, TRDMT1, RNASET2, MAP4K2, ENTPD1, TMEM131L, C1QBP, EPC2, MTFR2, ACTA1, HOOK3, GRK6, PRO0611, TP53, USP32, MTMR9, PCCB, HLA-H,
MCM6, FZD3, VCPIP1, SIRPA, ATG4C, RNH1, HERC2P10, PYCARD-AS1, C9orf78, KIAA1586, MRRF, RPS19, EIF3J, DTL, UVRAG, CCT6A3P, RPL36AL, WRN, RFC1, DPY19L2P2, WAC, HCLS1, VIPAS39, CEP162, ZNF146,
ZBTB44, MAPKAPK2, DOK3, FRMD4B, GTF2IRD2P1, CATSPER3, C1QL3, BTN3A1, SNRPA, IKBKE, APOBEC2, VAMP4, ANGPTL6, TJAP1, WDFY2, SATB2, RECK, CHST12, CASS4, LOC649330, PCNX1, SNORD45B, ZNF619, RAB28, PEX6,
EFCAB12, USP16, LOC100506071, ARL9, FANCF, ABCE1, MMP25, CALCOCO2, SLC12A6, COPG2, RASA2, EMILIN1, HNRNPCL1, RPL18, ANP32A, SNAI3, UBE2V2, ACTMAP, METAP1D, INKA1, INVS, CAPN3, LOC100506486, RPL13, GTF3C3,
LSM2, C8orf44, CCNI2, AIFM3, KIAA1328, TBL1XR1, ZNF763, SNORA73A, CLCN7, ACADM, DCP2, SH2D3C, EVL, REV3L, NFE2, METTL14, CDKL1, LRRC69, AK9, UBE2J1, CCDC13, NEIL3, FRY, HSP90AB3P, UBA52,
MTMR7, LOC399491, CXorf38, ACCS, NIM1K, GRK3, DHRS4L1, USE1, ADCY4, DCP1B, DENND1C, SNORD38A, TRIB3, LYG1, CSK, USP50, SNORD36C, CLINT1, LDAH, TTC19, CCDC30, STK4, LOC283588, STAT5B, OPN3,
SPAG5-AS1, NUDT19, SFT2D1, ERLIN2, ALDH8A1, FOXP3, UBA7, PSMB10, INSR, ZNF273, LOC256880, UBE2Q2, ZRANB2, USP15, AMZ2P1, CCDC112, RPS18, PTMA, DENND4A, FKBP5, SLC39A11, CDK6, MRI1, ZNF318, CBL,
MARF1, PLAGL2, MBD4, NFATC1, EEF2K, VAMP7, PCNP, FNBP1, NFYA, RSKR, RFXAP, ZNF846, MXI1, EIF2S2, ACOT13
